LBX1
Homo sapiens, Harmonizome dataset JASPAR Predicted Human Transcription Factor Targets 2025

ladybird homeobox 1. This gene and the orthologous mouse gene were found by their homology to the Drosophila lady bird early and late homeobox genes. In the mouse, this gene is a key regulator of muscle precursor cell migration and is required for the acquisition of dorsal identities of forelimb muscles. [provided by RefSeq, Jul 2008] (NCBI Entrez Gene Database, 10660)

Link: https://ncbi.nlm.nih.gov/gene/10660
Set type: transcription factor
Association: target gene-transcription factor associations predicted using known transcription factor binding site motifs
Measurement: association by computational motif search

Genes (1201):
AKAP17A, H4C15, H3C7, H2BC4, CANT1, TLR7, ITGA10, API5, CPNE2, AKR1C1, SMIM30, SLC38A1, PP2D1, ABCB1, PCDHA5, GLYAT, SULT1E1, GRID2, EYS, ZFHX4, FGF12, SLCO1B1, PCNX4, H2AC11, OR2T11,
MAPRE2, GPHRA, DAND5, OR4F17, ERC2, SLCO1B3, CLDN12, DSCAM, DLX1, NEUROD6, OR9G9, HTR3E, DEFB112, ETFRF1, DNAI7, IFNA1, FYCO1, DOT1L, DDI2, OR4K14, CYP7A1, SLC25A46, KRT24, LPAR4, OR8H2,
TAS2R9, CUBN, KCNJ16, BCAS2, FOXC2, CSNK2A2IP, LIPI, OR8I2, OR10K1, SPMAP2L, SCO1, CSN1S1, BUB1B-PAK6, OR4K17, GUCA1ANB-GUCA1A, DUXB, ZRANB1, SCHIP1, GPR141, SLC22A10, OR8U1, IQCJ, UBA3, PDE8B, YY2,
TAAR9, SULT1B1, TMEM126A, SPX, OR4P4, CFAP54, GCG, KIF2B, OR10G4, ASB11, MBTPS2, PRKG1, BLID, ZNF410, FAM240A, CHGA, OR11H7, FUNDC2, TMEM33, OR2H2, ALMS1, LCE1F, OR10C1, STEAP2, DBR1,
MEF2C, EPGN, CDH19, PNKD, COPS2, TRPA1, GPR158, ZNF536, ETNK1, SLC15A5, CST8, SPINT4, FAM47E-STBD1, TAAR8, MRPL48, PDK4, NECAP1, APOOL, VANGL2, CRYGS, PCDHGB2, PGAP1, TRIM6-TRIM34, AGR3, H3-4,
ZNF267, PMEL, FRMPD4, GNG11, ACY1, GMNC, DSG1, OR4N5, OR4A47, PKD2L2, GPR183, CMC2, EMB, MACC1, ANTXRL, UNCX, NPIPB6, MYH15, OPN5, TSACC, PYROXD1, CHCHD2, IGSF23, KRTAP10-11, NDNF,
LY6S-AS1, CLEC12B, BCS1L, FBN2, ZNF705A, FAABTP, EIF3F, ARMCX1, ASIC5, OSTN, OR2AP1, OR7C2, CR2, ZFAND2B, WDR76, MFAP1, ZMPSTE24, FER, HPX, OR4L1, ENTHD1, NIPSNAP3A, METTL18, OR5T1, PCDHB6,
DHRS9, RALGPS2, EQTN, CLEC3B, MYH8, ARTN, PLN, SNX2, TSPAN19, LRRIQ1, CRYAB, TRAPPC3L, STARD3NL, LRRN3, SSU72L6, LUM, MAGED2, GDF10, RFPL4AL1, RFPL4A, DTHD1, OR5T3, TAS2R10, KIAA0408, MYH1,
HRNR, OR4C15, SCAF1, BMP10, DSPP, KCNJ2, TMPRSS11D, ASB4, HNRNPC, ARSF, LYRM7, COL4A6, COL4A5, OR2J1, LRRC70, RASSF6, CEP44, SLITRK6, TEK, GCM1, DDX60L, BMX, ZNF608, KRTAP22-2, PRAMEF7,
MTR, ST13, GIMAP1-GIMAP5, PCDHA4, PHTF2, PDHX, MYH4, CTLA4, MALRD1, GALNTL6, ZNF546, GMNN, KLRC1, TPBG, TBCA, CD163L1, ZNF547, WWTR1, KCNRG, DACT1, A2M, MS4A1, HEPH, HFE, CALHM6,
TBL1X, ASCL3, LYZL1, FCGR2B, PCDHGC3, TTC39C, GABRA1, THADA, TRIML1, PTPN22, ASMT, CHIC1, NUDT15, CLEC7A, OR6K3, CPA5, PLGLB2, NOX3, CLCA4, HECTD2, LURAP1L, PDE6C, OR9I1, GSTA5, INPP4A,
THEMIS2, GADD45A, OR10G8, TSLP, HSD17B13, KIAA1210, KANSL1, TATDN3, SNX12, S100G, METTL2B, DDR1, TFEC, FOXO4, TRAFD1, KRTAP1-3, KRT32, AFM, ZBED1, SGCG, ADH5, RPTN, SLC18B1, TAFA2, FKBP14,
MGAT4A, ABCB5, HIVEP2, ZNF2, PCDHA10, SHROOM3, OR2M2, ZNF664, RBM33-DT, AFF1, OR1L8, C4BPA, CLDN17, CXCL9, CYLC2, DEFB105A, RIMBP2, OR5H6, ATP6V0E1, OR8H3, MFN1, TRPM8, MSR1, CNTNAP2, OR4C6,
OR2L5, SPRYD4, PITRM1, KLRC2, PLEKHG7, TUSC3, KLB, LINC02762, KRTAP25-1, SPATA31E1, ASPN, C5AR1, SUMO4, POLR1B, OR6Y1, DEFB130A, VPS72, TRIM64, RRAGB, CACNG8, IL9, ZNF214, VEGFD, QTRT2, OR8B3,
GABRG2, OR5A2, CA1, PCDHGA10, ANKUB1, TMEM165, ZBTB8A, MLPH, FMO4, CENPF, ATP12A, PAPOLG, UTP6, METAP2, NSG1, PBOV1, SPINK1, CEACAM21, ALG10B, OR52E1, OVCH2, DHDDS, APBB1IP, OOSP1, OR1L4,
ADGB, ZNF195, GFRA1, XIRP2, PSMA6, CFAP91, CD1E, OR5L1, TRIP4, PCLAF, C3AR1, HYAL4, GOLGA8N, PMF1-BGLAP, RIPOR1, CTNNA3, PKN2, SECISBP2L, LHX2, IMP4, SPATA18, TDRD15, PAMR1, ABCA10, TRIM49D2,
OR4C11, DERA, SRI, PRAMEF12, SMARCAD1, TMEM225B, MTIF2, HMSD, KBTBD2, IGSF6, HESX1, IFNE, EIF4EBP2, PNN, CD69, FAM204A, EI24, TOR1AIP1, LRRC37A3, CLPSL1, VDAC2, TAX1BP1, CCDC152, MSRB3, SOS1,
FKTN, ZNF878, PRAMEF1, PRAMEF2, PSMB1, FGL1, COL4A2, PLSCR5, GRWD1, NXPE1, NDUFA8, FCRLB, NPVF, H2BC11, KRABD5, SLC35B1, GSPT2, RAB33B, DTX4, MGA, SMTN, OR5K2, PRPF38B, OR4D10, TNFSF18,
SPRR2D, A1CF, CRISP2, AFF4, ADAM28, RPN2, REPIN1, PCDHGC4, ETF1, FLG2, ASXL3, MBNL1, PRXL2A, HADH, RHOH, RAB11A, DAPK1, MMP1, LMO7, GARIN1B, MGST1, ZNF396, OR11A1, IMPG2, SPATA31G1,
VHL, ADAMTS13, PALMD, RNASE7, TMEM178A, GFRAL, MLIP, HTATIP2, PALLD, PPP1R12B, RXYLT1, MPZL3, PMEPA1, MED23, ZBED3, ENPP3, LIPK, AP5M1, CD200R1, GJE1, CD200R1L, HECA, DNM3, IST1, SERPINB4,
CDH26, TMEM222, CDKAL1, PRMT6, MYH2, H2AC7, RPSA2, SMU1, COLEC10, CARHSP1, OR1E1, CYP4Z1, ZPLD1, ANKRD44, LIX1, CASQ2, GSTA1, ARMCX4, TCEAL2, RXFP2, DMXL1, PCGF6, ALKAL2, TCERG1, EHF,
BLK, MC2R, GOPC, LUZP2, DUSP12, OR2D3, MIX23, SLC5A12, ZMAT4, PTPRQ, CDKL4, STS, NRG4, SGK3, OR6T1, NDEL1, L3MBTL1, UBE2E3, DCT, PCDHGA1, KCNJ9, SRSF3, CCNJ, GNAS, SERPINB8,
UEVLD, MISFA, KLHL10, OAZ3, ACTBL2, NT5C3B, SALL4, OR2L13, IFIT3, SEC14L3, HOOK3, GORASP2, GUCY2C, RAB3GAP1, CAPSL, OR4Q3, KRT82, GK2, DHRS2, KRTAP9-3, CCDC91, RBM25, PFDN4, JHY, LIMK2,
NEU2, MAPK6, OR2G6, SEC24D, SERF1A, SERF1B, SCARB1, CFHR3, OR2L8, SEMA6A, NXF3, FBXO25, ZNF471, THEMIS, CRADD, CSTF1, JCHAIN, KRTAP23-1, DDX5, CYP3A43, MSGN1, BLOC1S6, CACFD1, GUCA2B, RRAS,
PRSS56, ERVW-1, CCDC30, GIMAP1, ZNF701, SLC40A1, LANCL3, HIGD1C, PRNP, JAM3, KRTAP4-8, TTPAL, PHB1, GULP1, CTIF, CLEC9A, NDUFAF5, TREML1, GTPBP8, RBL1, OR7A5, OR7C1, MCM3AP, PCDHB2, GATA4,
PEX11G, OARD1, FGFR4, TRIM49C, OR5AN1, ARSG, CIITA, OR13F1, AMY2B, ARHGAP24, FMN2, NRAS, MGAM2, OR6C76, OR4K15, RBBP5, PIK3C3, CSRNP3, CLDN18, VAPB, OR4K5, NKAPD1, KRTAP1-4, ZNF678, RHAG,
COL10A1, ZNF22, FMC1-LUC7L2, LGALS9C, SLC43A3, AOX1, AKAP6, TMEM272, MAB21L2, ERG, HTR2A, ZNF451, HOMER2, POLR3B, ACRV1, ARHGEF9, IL37, OR4M1, CPB2, KCNMB3, INTS6L, NPIPB12, MAS1L, WASHC2A, WASHC2C,
SCYGR2, SUGCT, OR8K1, NEO1, PAGE2, PEX13, PCDHGB4, PLXNC1, SMCO3, MYO16, SLC11A2, RALGAPB, RGS18, DEFB110, PCDHGB3, MON1B, SUCLA2, OR51B6, KRT23, BRD3OS, CHRM5, DFFA, PEX14, PLG, UGT1A3,
FBXW10, AK5, KIF3B, SCGB1A1, KRTAP4-9, GNAO1, LOC100996750, KRT26, OR52P1, VCX2, VCX3A, RRH, METTL2A, IQCB1, MRO, DMAP1, SPAG16, AGR2, CNOT2, ITPRID2, IL26, EFCAB11, TDP1, TCEANC, DCLRE1B,
OR6C68, PABIR1, PCDHGB7, DEFB128, PCDHGA12, ADORA3, FIGN, SAMD9L, XCL1, MRPS15, TRIM64C, OR4C16, ATP6V1G3, RPA3, ZNF554, PRKAR2B, SPRR4, TCEAL7, CCT2, MYT1L, COX15, TMEM139, SPINK13, CACNA1C, ATP13A5,
LYRM9, KNL1, DEFB109B, ITM2B, IMPG1, ABCC10, HSD17B6, TSPYL6, CAPZA3, OR7E24, CPB1, FCGR2C, SUPT16H, AGAP6, MYO1A, ZNF880, FPGT-TNNI3K, DEFB118, GPX2, IAH1, ATG7, DIMT1, TAS2R8, MSS51, IPO11,
OR5P2, TASOR2, ZNF514, TUBE1, OTOR, OR4D2, PCDHA11, HSD17B2, WFDC11, SNX7, FOXR2, CYLC1, PRR23D2, ODAPH, VSIG2, UQCRH, OR10A7, IL22RA2, DORIP1, CASQ1, COL11A2, GABRG1, AMTN, REXO2, NBPF19,
GOLGA1, PEX7, GPC5, GRIA4, OR13C4, TMEM41A, CLEC1B, TLR10, OR14K1, PRRX1, ALDH1A3, HEPACAM2, EID3, OR2L3, ERCC6L, CSDE1, GRAMD2B, PLPPR2, VWA2, OR14I1, LYG2, POU2F1, SEL1L, DDX52, UPRT,
SLC35A1, MCUB, INVS, OR4C3, TMEM209, FANCD2, MOBP, ZNF510, SLC24A5, MMP2, PSKH2, OLR1, KRTAP21-2, TRIM48, CCR2, TCIM, SLC38A9, KLHL41, MMP10, ZBBX, PCDHB14, CMKLR2, BMPER, FAM216A, UGT2B10,
FLVCR1, ECM2, SPATA6L, SLAMF7, NTM, GGA1, SFTA2, OR8J3, KRT222, UBQLNL, STK16, GLB1L, ADH7, CUTC, MAEA, TLR4, LEFTY1, EVA1A, DEFB114, PCDHB15, UBN2, MARCHF9, HSPA4L, GFM2, NSA2,
ZNF879, MPG, MS4A6E, MORF4L2, GPR87, OCLN, ZSCAN30, GPX8, SGF29, PLA1A, TAS2R20, NPIPB5, GPA33, ASB14, MIPEP, RPS23, CCL28, CRYGC, ZSCAN20, HRH4, CLEC3A, LIN28B, MINDY4, FBXW10B, OR8B8,
DCTN6, ABCG2, ACOX3, RPL35A, SGPP2, OR2A5, NPNT, MYH13, UBA5, DEFB113, AK9, ATXN7L3B, IL17F, MYL1, STK31, PCDHA7, TLR1, TLR6, RASAL2, COMMD4, H2AC25, RIGI, NR2F1, IFNA6, STX8,
IFNA2, IFNA5, PPP1R15A, PTPRC, CFAP52, PCDHGB6, COL28A1, CLEC2D, ADH6, DHDH, DEFB130B, SMIM17, EPCAM, OR1E2, FCAR, G6PC2, OR52J3, LARP7, OR4S2, ZCCHC13, CFAP36, ESM1, C8B, BPIFB6, ERMN,
TSPAN33, ALG13, OR13D1, FANCC, OR14J1, MPV17L, CD163, OR10K2, CAPN7, RNASE9, FNDC7, CSE1L, RPUSD4, AMELX, SIRAL1, BARHL1, BHLHE41, NLRP14, WSCD1, OR13A1, BSPRY, OR2T33, DDX25, MTUS2, CAPZA2,
VNN1, GP2, MBOAT4, TECRL, PUS3, AGBL3, ZNF484, KIAA0319, OR2W1, ECT2L, CAPN11, FNTA, PIK3CG, GAPT, RSPH4A, EIF2S3B, KIRREL1, RPL4, OR2M3, IFNG, TPX2, BEST3, LRIF1, TRIM51, DMRTA1,
SESN3, DGKB, FBXL15, MMP26, SEC24A, CLDN8, NUP205, IFNA17, LHX8, ILDR2, MUC15, PCDHGA7, DEFB107B, MAEL, THEM4, BPIFC, OR10G7, STRADB, GIMD1, GUCY2D, FOLR2, OR2L2, NPIPB11, OR1C1, CLDN14,
MRNIP, SELENOK, OR4M2B, CFAP300, CFAP73, ANKRD33, CYTIP, OR2I1, TRAF1, ZC3HC1, WDR41, IL38, OR13H1, FCER1A, KLHDC2, RBM27, POLR3F, TBX19, STAM, IDO2, PDK2, ZBTB40, COPS3, ACOT12, TBR1,
ERMP1, SLC26A3, GHRHR, OR10AG1, SPRY1, OR8B12, GOLGA8J, IL15, TRIM22, C6orf89, GRIA1, IFNAR1, NKAPL, SLC9A4, ZNF124, CREBL2, PLXNA4, RNF133, DUXA, LCE1D, CWC27, MRPL47, NDUFB5, PTPRU, KCTD4,
UGT1A4, UGT1A5, ITGAV, GOLGA8T, GOLGA8H, OR5L2, GJA8, FABP9, SCYL2, CLEC17A, MLANA, CSGALNACT2, AGPAT4, NDUFA9, CABS1, AKAP3, CATSPER2, LRRC28, TTC23, RBP3, GYS2, GZMH, KCNJ8, SPINK9, RHOBTB2,
HLA-DQB2, ADAM20, PGC, SLC36A4, IFT56, RAD52, ERC1, GIMAP4, UFL1, DEFB126, EVI2B, COA4, SLC30A9, PAAF1, USP25, SOSTDC1, VMA22, KCNS3, ODAM, NBPF4, UVRAG, BIRC3, ALAS2, GJA10, SF3B5,
ITPRID1, PPAN-P2RY11, PDZD2, VTA1, FBXO27, PAPOLA, TMEM106C, FIBIN, ZNF490, POLR3E, DUS4L, EPSTI1, ARPC4-TTLL3, TCHH, SYT1, NEK4, APPL1, SLC24A4, IL36RN, KLHL20, BRINP1, CRB1, TAS2R3, STRIT1, PSMC2,
EDEM1, IHO1, UBE2J1, HSD17B11, MGST2, EXOSC9, HMGB1, OR52A1, SLC20A1, EFCAB3, FCRL5, PCDHB11, OPN3, TYR, ASB17, LILRB1, REDIC1, ZNF117, NUDCD1, ERV3-1, ZNF585A, OR52N5, SPO11, RASSF7, VSTM2A,
HGD, GTF2I, OR2T6, AFF3, CREB5, F9, APTX, APEX2, PDE7B, OR1L6, GJB5, CSTPP1, PPIG, UQCRHL, KLRK1, DTD1, BCAP29, MRPL58, TEX12, MAGEB16, VPS41, RUBCNL, MYBPC1, MMP12, OPN1MW3,
KCTD6
